positive regulation of mitotic cell cycle spindle assembly checkpoint (GO:0090267)
Caenorhabditis elegans, WormEnrichr library Coexpression Predicted GO Biological Process 2018

Set type: genes predicted for the term from their co-expression with genes already linked to it

Genes (115):
ztf-8, aspm-1, czw-1, smgl-2, npp-14, hcp-4, tpp-2, rtel-1, cku-70, plk-1, rad-50, ect-2, rrf-3, hira-1, zen-4, immt-2, ani-2, dcr-1, smc-4, wapl-1, zyg-9, coh-3, msh-2, msh-6, sin-3,
sep-1, bmk-1, met-2, npp-15, cdk-11.1, mes-4, ego-1, mre-11, hcp-1, cas-2, nfi-1, prg-1, mus-101, drh-3, lin-35, nmy-2, ddb-1, tbcd-1, aap-1, pold-1, spd-2, dsh-2, isw-1, htp-3, ubr-5,
tftc-3, eri-1, mel-28, mog-7, icp-1, K12D12.5, thoc-2, rcq-5, F52C6.3, gon-4, fcd-2, glp-1, spd-5, prp-8, coh-4, hcp-2, fan-1, nop-1, orc-1, npp-10, cep-1, gcn-2, mtr-4, trr-1, F56D2.2,
apc-17, ani-1, mut-7, gly-14, pole-1, hsr-9, him-17, snpc-1.1, ulp-2, sun-1, lex-1, wrn-1, scc-1, mtk-1, tbck-1, msh-5, him-1, tra-2, rgr-1, athp-2, rsa-2, dna-2, sftb-1, parn-1, scc-3,
pash-1, atl-1, apc-1, slx-1, npp-6, tim-1, gro-1, T16G12.6, npp-21, klp-19, srgp-1, polq-1, parg-1, ints-2, cid-1
